Organism: Homo sapiens
Source: miEAA, miRPathDB GO Biological process mature

microRNAs (7):
hsa-let-7a-5p, hsa-miR-101-3p, hsa-miR-223-3p, hsa-miR-34c-5p, hsa-miR-449a, hsa-miR-548e-5p, hsa-miR-7114-5p

microRNA set: TORC1 signaling
